Gene list: polo-like
Species: Homo sapiens
Database: Harmonizome dataset Phosphosite Textmining Biological Term Annotations
Set type: biological term
Association: protein-biological term associations by occurrence of biological term in abstracts of publications describing phosphosite on protein
Measurement: association by text-mining

Genes (96):
BLM FBXO43 KAT7 TOPORS BUB1 GSK3B FBXW5 PLEKHG6 CTNNB1 ATM RACGAP1 FADD PPP1R12A PINX1 DVL2 MDM2 HAND1 FOXM1 NPM1 MPLKIP NINL FBXW7 CENPA PKMYT1 TP73
KIZ BRCA2 BRF1 TP53BP1 SIPA1L1 CDC25A GTSE1 ORC2 FOXO1 TRIOBP CDC6 CDK1 TNKS DCTN1 H3C1 PLK1 MAK HSF1 NUDC WEE1 ANAPC1 TP53 STK3 CLIP1 CDC20
INCENP ECT2 RIOK2 PRKAA1 FBXO5 KIF23 ATF2 CEP250 CDCA5 DCTN6 YY1 PLK2 PLK4 IKBKB CHEK2 RAN TPT1 DYNC1I2 SNCB NCAPD3 TERF1 BIRC5 PIN1 VIM CCNT1
PTPN1 RAF1 MAVS GRIA2 CDC25C MAP9 NFKBIA PTPN2 KIF11 ATXN10 PRC1 CENPU TOP2A HIF1A SVIL RAD51 BUB1B SUGT1 SNCA BORA CCNB1
